Organism: Gallus gallus
Source: Gene Ontology annotations
Aspect: molecular function
Evidence codes: IEA electronic annotation

Genes annotated directly (2):
- TAP2 (transporter 2, ATP binding cassette subfamily B member, MHCB region): enables, IEA
- TAP1 (transporter 1, ATP binding cassette subfamily B member, MHCB region): enables, IEA

Further genes annotated to more specific terms (3):
- ABCB9 (ATP binding cassette subfamily B member 9)
- SLC15A2 (solute carrier family 15 member 2)
- SLC15A4 (solute carrier family 15 member 4)

GO term: peptide transmembrane transporter activity
Enables the transfer of a peptide from one side of a membrane to the other.
Identifier: GO:1904680
Parent terms: is a transmembrane transporter activity
Child terms with annotated genes: peptide:proton symporter activity (2); ABC-type peptide transporter activity (3)
